Transcription factor: ERG (ETS transcription factor ERG) (part 11 of 11)
Species: Homo sapiens
Database: UniBind robust binding sites
Method: ChIP-seq peaks with a well-placed motif match, within 1000 bases of a transcription start site; from most of the collection's experiments

Genes with a site, most supported first, continued:
AL049536.1, MN1, TTC28, C22orf31, KREMEN1, RASL10A, ENSG00000242156, AC005529.1, AC004832.5, LOC107985579, SEC14L4, MIR3200, PLA2G3, PIK3IP1, ENSG00000228839, AL096701.3, MIR7109, ENSG00000227813, SLC5A1, CPSF1P1, ENSG00000232218, SYN3, ENSG00000280356, RASD2, AL049747.1,
APOL3, FOXRED2, AL022313.3, AL022313.4, CACNG2, ENSG00000234688, Z80897.2, PVALB, Z82185.1, NCF4, ENSG00000235237, ENSG00000278948, BAIAP2L2, KCNJ4, APOBEC3A, LOC107985563, APOBEC3G, TAB1, MGAT3, ENTHD1, MCHR1, ENSG00000289292, AL008582.1, MEI1, SLC25A5P1,
SMDT1, SERHL, SERHL2, ENSG00000224856, LINC01656, ENSG00000279642, LINC00229, ARHGAP8, FBLN1, MIR4763, MIRLET7B, PKDREJ, LINC01310, ENSG00000213279, Z97192.4, RN7SKP252, IL17REL, U62317.2, CPT1B, LINC01266, ENSG00000237990, LRRN1, ENSG00000275981, CD24P5, GRM7,
AC077690.1, AC034187.1, LHFPL4, AC022382.1, ENSG00000180385, FANCD2OS, ENSG00000224771, SLC6A11, SLC6A1-AS1, CSTBP1, PPARG, MKRN2, SNORA7A, ENSG00000223398, FBLN2, WNT7A, AC093496.1, LINC01267, GRIP2, RHBDF1P1, ENSG00000235629, AC090957.1, ENSG00000224728, AC090946.1, AC090948.1,
LINC00690, AC010139.1, AC091493.1, ENSG00000226441, AC090644.1, ENSG00000287069, ENSG00000236380, SALL4P5, UBE2E2-DT, RNU6-788P, ENSG00000272166, ENSG00000238225, LRRC3B, ENSG00000225386, NEK10, AC099535.2, MTND4LP9, ENSG00000199927, LOC124906377, AC116035.1, GADL1, CNN2P6, NIFKP7, RPSAP11, RPL31P18,
LINC01811, RNU6-243P, AC097359.3, APRG1, MIR26A1, SLC22A14, AC092053.6, AC099332.1, ENSG00000289279, EEF1GP3, AC018358.1, ENSG00000232354, KLHL40, AC099329.1, KRABD1-AS1, AC104187.1, KIAA1143, KIF15, EXOSC7, CXCR6, LRRC2-AS1, PRSS43P, VPS26BP1, COL7A1, TMEM89,
CELSR3, WDR6, IHO1, DAG1, INKA1, RBM5-AS1, HYAL1, CACNA2D2, C3orf18, DOCK3, MIR4787, IQCF5-AS1, IQCF1, AC115284.4, GPR62, ABHD14A-ACY1, WDR82, NT5DC2, MIR8064, WNT5A-AS1, ENSG00000240777, CCDC66, RNU6-483P, AC137936.1, WDR53P1,
AC116036.2, AC119424.1, CFAP20DC-AS1, CFAP20DC, ENSG00000243295, AC126121.2, AC093418.1, CADPS, AC012557.1, PRICKLE2, ADAMTS9-AS2, LRIG1, TAFA4, HMGB1P36, ENSG00000290077, AC097634.2, ENSG00000270562, CCDC137P1, AC104435.2, MTCO3P47, PDZRN3-AS1, PDZRN3, ENSG00000278934, ENSG00000242741, LINC00960,
ENSG00000213450, AC108690.1, RNU2-28P, AC017015.2, LINC02008, LINC03214, ENSG00000239614, MTHFD2P1, RCC2P5, EPHA6, AC117473.1, CLDND1, CLDND1-AS1, AC021660.4, ENSG00000244153, COL8A1, AC069222.1, ENSG00000184220, ENSG00000243495, ABI3BP, ENSG00000289629, ZPLD1, CSP2, ENSG00000239828, RETNLB,
LINC00488, AC063923.2, LINC01205, ENSG00000230618, AC117430.1, C3orf52, SLC9C1, LOC105374042, ENSG00000283669, CCDC80, CD200R1L, BOC, ENSG00000239453, AC026341.3, MIR4447, ENSG00000242816, TEX55, UPK1B, RFKP3, HGD, LINC02035, ENSG00000288806, ROPN1, MIR5002, ENSG00000229048,
AC092902.2, ENSG00000241439, NUP210P1, PODXL2, ENSG00000285600, ENSG00000279507, JMJD4P1, RAB43, CNBP, LOC105374101, ENSG00000241673, H1-10, H1-8, CARMIL2P1, LOC124906340, AC083799.1, ENSG00000249846, COL6A6, GSTO3P, LOC100420298, NUDT16, BCL2L12P1, RPL7P16, G2E3P1, ENSG00000251614,
BFSP2, ENSG00000214301, KY, EPHB1, AC016931.1, DONSONP1, AC072039.2, ENSG00000242244, LINC01391, PRR23A, AC108727.2, RPL31P21, AC117383.1, KRT18P35, LRRC78P, ENSG00000239641, RPS17P10, ENSG00000243620, ZIC4, SELENOT, ENSG00000271711, ENSG00000244668, LOC101928105, ENSG00000244265, LOC124909446,
MINDY4B, GPR87, P2RY13, P2RY12, SUCNR1, ENSG00000241810, KIAA1328P1, LOC124909451, LINC02877, GPR149, ENSG00000242151, ENSG00000240666, ENSG00000289409, ENSG00000242536, ENSG00000277143, GPR79P, BRD7P2, LINC02067, SERPINI2, ENSG00000241383, LRRC31, ENSG00000244193, MIR6828, ENSG00000213174, ENSG00000289233,
TMEM212, ENSG00000224611, ENSG00000224426, NAP1L5P1, SPATA16, RPL8P4, LINC00501, AC026355.2, FGFR3P4, LOC124906348, ENSG00000241473, FLYWCH1P1, AC012081.1, AC083801.2, ENSG00000243368, KLHL6-AS1, ENSG00000233885, ABCC5, LINC01840, ENSG00000288576, EHHADH-AS1, MIR548AQ, ENSG00000226859, ENSG00000283149, ENSG00000223803,
ENSG00000233565, MASP1, LOC101929130, RTP4, RTP2, BCL6-AS1, AC068295.1, TMEM207, UTS2B, ENSG00000237653, LOC124906319, RNU1-20P, LINC02048, LINC01972, LINC01968, XXYLT1-AS1, RNU6ATAC24P, ENSG00000282206, ENSG00000289929, SDHAP2, AC233280.1, ARL8BP1, RNU7-18P, ZDHHC19, ZDHHC1P1,
ZNF876P, AC139887.4, ENSG00000215367, FAM53A, AL136360.2, ENSG00000249047, CFAP99, ENSG00000251229, ADD1, ENSG00000248840, RPL7AP29, LRPAP1, ENSG00000270090, OTOP1, EVC, ENSG00000289414, ENSG00000287786, AC113615.1, AFAP1, AC097381.2, ABLIM2, ENSG00000290015, HTRA3, CPZ, USP17L18,
ENSG00000250913, MIR3138, MIR572, LINC01097, FGFBP1, QDPR, ENSG00000279379, MIR218-1, KCNIP4, ENSG00000250039, ATP5MGP3, SOD3, LGI2, ENSG00000228154, ENSG00000286321, ENSG00000250038, DTHD1, AC093746.1, RPL21P45, LINC01259, AC021860.1, RNA5SP158, ENSG00000180610, AC095057.4, AC095057.2,
ENSG00000250906, ENSG00000289761, UCHL1, UCHL1-DT, ENSG00000249887, BEND4, LOC105374428, AC096734.1, ENSG00000277096, KCTD8, GABRA4, RPL21P52, ZAR1, RPL37AP2, LRRC66, LNX1-AS1, COMMD5P1, AC105384.1, ENSG00000250815, KIT, AC111194.1, AC110611.1, RNU6-197P, MIR548AG1, ENSG00000286664,
ENSG00000285711, TMPRSS11D, ENSG00000162840, ENSG00000289942, TMPRSS11E, AC021146.12, ENSG00000249956, ENSG00000249686, SMR3B, MUC7, ENAM-AS1, ENSG00000250877, RASSF6, PF4V1, PPBP, ENSG00000288796, CXCL2, ENSG00000289241, ENSG00000260265, SHROOM3, RPL7P17, ENSG00000289379, ENSG00000248117, ENSG00000239793, RN7SL127P,
PAQR3, LINC00989, ENSG00000248408, ENSG00000274154, WDFY3-AS1, ENSG00000250202, ENSG00000251411, MIR5705, ENSG00000249262, SPP1, RNU6ATAC31P, RNU6-907P, ENSG00000241103, ENSG00000214904, ENSG00000250496, ADH1C, ENSG00000279913, EMCN, ENSG00000251288, CXXC4, RNU6-351P, AC004069.1, RN7SL89P, ENSG00000249264, NPNT,
ENSG00000250740, LOC101929577, DKK2-AS2, RPSAP34, ENSG00000249465, AC004067.1, EGF, ENSG00000248200, ENSG00000251312, ENSG00000288691, NEUROG2, NEUROG2-AS1, AC093879.2, NDST3, GTF2IP12, ENSG00000291203, ENSG00000223006, ENSG00000250344, ENSG00000271302, LOC124900774, LINC01091, AC108075.1, TMEM248P1, AC097462.3, AC093591.2,
LOC101927259, ENSG00000280711, ENSG00000248958, SNHG27, AC093916.1, PES1P1, AC015631.1, PCDH18, SLC7A11-AS1, AC093766.1, RNU6-531P, MGARP, AC097658.3, ENSG00000245112, LOC100419356, AC106871.1, ENSG00000289314, RN7SKP235, SMAD1-AS2, EDNRA, ENSG00000250354, ENSG00000279016, LOC105377480, ENSG00000248521, FHIP1A,
AC097375.1, AC097375.4, AC079340.1, RPS14P6, TLR2P1, ENSG00000248208, ENSG00000250771, LRAT, LOC105377503, ENSG00000249013, ENSG00000250622, ENSG00000249819, ENSG00000249627, ENSG00000279139, SPMIP2, AC074344.2, LOC133332, TKTL2, RN7SKP105, RNU6-284P, TRIM61, ENSG00000248229, LOC100420385, RPL9P16, ENSG00000289249,
NEK1, AC079768.4, ENSG00000289508, AC084866.2, LINC01612, ENSG00000250082, LINC02431, ENSG00000286039, AC106895.1, AC020551.1, AC108169.1, ENSG00000249460, AC019193.3, WWC2-AS1, FBLP1, ENSG00000249096, ENSG00000249056, LINC01093, PDLIM3, TLR3, LTO1P1, F11, ENSG00000249539, ENSG00000249742, LOC105377603,
ZFP42, FAUP3, TRIML1, AC105924.1, RNA5SP174, DUX4L8, LRRC14B, ZDHHC11B, LOC124906471, ZDHHC11, AC122719.2, LINC01511, MIR4277, IRX4-DT, LOC124901165, AC126768.1, AC126768.2, ENSG00000289075, LOC105374625, LOC107986400, LOC105374629, ADAMTS16, ADAMTS16-DT, UBE2QL1, ENSG00000285689,
AC025174.1, RNU1-76P, ENSG00000279125, LINC02112, ENSG00000279011, ENSG00000280449, AC012640.3, LINC01513, LINC02212, LINC02213, ENSG00000251196, ENSG00000250576, RNU6-429P, CTNND2, ENSG00000288967, ENSG00000287581, CCT6P2, ENSG00000250247, LINC02111, H3P21, H3Y1, LOC124900199, ENSG00000248693, CDH18, ENSG00000249490,
LINC02241, AC140168.1, ENSG00000249359, AC139497.1, TRPC6P9, ENSG00000270495, LOC100420990, RN7SKP207, ENSG00000250118, CDH6, RPL5P14, RNU6-378P, ZFR, UGT3A1, ENSG00000251591, SLC1A3, RN7SL37P, CPLANE1-AS1, ENSG00000248216, RNU6-1190P, EGFLAM-AS2, FYB1, C9, CFAP53P1, LOC124900196,
MROH2B, PLCXD3, ENSG00000249266, ENSG00000248873, ENSG00000250860, ENSG00000249092, ENSG00000249888, TUBAP14, AC104119.1, RN7SL383P, AC093297.2, AC112187.3, ISL1, RPL13AP13, LOC124900976, GZMOP, RNU6ATAC2P, HMGN1P17, LOC105378979, AC106822.1, PLK2, NDUFB4P2, RNU6-806P, PART1, ENSG00000273701,
ENSG00000275634, LOC105378998, RPL35AP14, RGS7BP, ENSG00000251648, ENSG00000251391, ENSG00000253801, RNU6-724P, ENSG00000244061, ENSG00000251108, ENSG00000249085, ENSG00000242602, MIR4804, LOC101060067, ENSG00000249149, ENSG00000288883, RNU6-658P, AC116337.3, SV2C, ENSG00000248127, F2R, ENSG00000225407, AC108482.1, ENSG00000250330, CMYA5,
LINC01337, AC008434.1, SSBP2, ENSG00000248105, AC104118.1, VCAN, EDIL3, EDIL3-DT, ENSG00000250705, MIR9-2, ENSG00000245526, AC008525.2, ENSG00000288740, AC074132.1, RNU4-90P, ARRDC3, ENSG00000249353, POU5F2, AC108102.1, RPL7P18, ENSG00000276514, GLRX, ENSG00000250362, MIR583HG, PCSK1,
AC008883.1, ENSG00000248202, ENSG00000251553, MIR548P, PDZPH1P, LOC101930276, ENSG00000251204, LINC01950, AC024587.2, LOC285638, RN7SKP57, YTHDC2, SEMA6A-AS1, CATSPER2P2, TUBAP15, ZNF474, ENSG00000247311, ZNF474-AS1, ENSG00000272139, AC016556.1, AC025465.1, ENSG00000249112, AC109464.2, ENSG00000241888, ENSG00000248752,
RNU6-752P, ENSG00000250603, MIR4633, MIR4460, RPL11P2, LOC402229, ENSG00000279370, ENSG00000227616, MIR6830, SLC22A5, MIR3936HG, CCNI2, ATP6V0E1P1, ENSG00000280104, ENSG00000280420, CAMLG, PITX1, AC008406.3, LINC02900, TIFAB, NEUROG1, CXCL14, SLC25A48, AC034206.1, LOC107986453,
IL9, ENSG00000164616, SMIM32, AC113382.2, BRD8, KIF20A, REEP2, SNORD63B, LRRTM2, DNAJC18, ENSG00000249689, ENSG00000249215, ENSG00000286403, PSD2, PCDHA1, PCDHB1-AS1, ENSG00000272154, PCDHB8, PCDHB16, ENSG00000279068, PCDHGA2, PCDHGA5, PCDHGA7, PCDHGC4, AC005753.1,
AC005753.3, PCDH1, ENSG00000250347, FGF1, AC005592.2, RNU7-156P, ENSG00000285605, RPL35AP17, ENSG00000239602, JAKMIP2, ENSG00000289430, RNU6-588P, LOC124901221, CSF1R, ARSI, ENSG00000286331, SYNPO-AS2, SMIM3, GPX3, SLC36A2, LOC100420127, RNA5SP197, MIR6499, CLMAT3, GLULP1,
ENSG00000270560, ITK, AC008676.1, NIPAL4, ENSG00000285868, ENSG00000253798, ENSG00000290601, RNU6-260P, ENSG00000244331, ADRA1B, ENSG00000248626, PWWP2A, LINC02159, GABRP, TLX3, ENSG00000275038, SNORA70J, RPL10P8, MIR3912, AC011410.1, LOC105377727, LINC01944, NEURL1B, DUSP1, ENSG00000289493,
RNA5SP200, RNU6-500P, C5orf47, CEP192P1, AC113391.2, RPS20P17, AC106795.5, RN7SL646P, CLK4, AACSP1, ZFP2, GRM6, ADAMTS2, ENSG00000253520, RUFY1-AS1, CBY3, ENSG00000249412, MIR340, ENSG00000278965, RNU1-17P, ENSG00000248761, BTNL9, MIR8089, FOXO1B, ENSG00000247049,
AL035696.1, LINC03066, IRF4, ENSG00000230433, HUS1B, AL033381.3, FOXQ1, ENSG00000218027, ENSG00000280916, SERPINB9, ENSG00000232654, BPHL, TUBB2B, AL391422.2, AL391422.3, TGILR, RPS25P7, AL162718.3, ENSG00000270695, KU-MEL-3, AL359643.2, LY86, ENSG00000279368, LOC105374901, RPS3P4,
AL358777.1, RNU1-64P, LOC124900221, AL022724.2, AL157373.2, AL353152.2, AL353152.1, ENSG00000287626, ENSG00000286631, ENSG00000287483, AL031767.1, PRL, ENSG00000289368, AP3S1P1, AL160400.1, ENSG00000219681, H2AC6, H3C4, BTN3A3, RNU6-502P, VN1R12P, GPR89P, LOC100131289, H2AC16, LOC124901506,
ENSG00000280107, PGBD1, ENSG00000273712, GPX5, ENSG00000287279, LINC00533, ENSG00000235559, LINC01623, HCG9, ENSG00000226577, ENSG00000288805, MDC1-AS1, HCG22, PSORS1C2, TCF19, CCHCR1, ENSG00000204528, LINC02571, ENSG00000271581, ENSG00000256851, TNF, AIF1, DDAH2, SAPCD1, VWA7,
ENSG00000289637, CYP21A2, ENSG00000286974, MIR6721, TSBP1, TAP1, COL11A2P1, ENSG00000237398, COL11A2, RNY4P10, ENSG00000228285, ENSG00000288879, RPL7P25, ENSG00000286550, ENSG00000273870, ENSG00000272374, GPR166P, CPNE5, CCDC167, RN7SL285P, ANKRD18EP, ENSG00000237947, UNC5CL, TSPO2, ADCY10P1,
AL031778.1, TREM2, RNA5SP207, NCR2, LINC01276, AL365205.4, ENSG00000223946, GUCA1A, AL035587.3, PTCRA, SLC22A7, CRIP3, TJAP1, LRRC73, RSPH9, ENSG00000286417, ENPP5, TDRD6, TDRD6-AS1, PLA2G7, ENSG00000225730, ADGRF4, PKHD1, ENSG00000289276, SOD1P1,
MIR5685, KILH, LINC01564, ENSG00000216347, COL21A1, ENSG00000220666, ENSG00000216687, AL589935.3, MIR30A, KRT19P1, KCNQ5-AS1, ENSG00000239626, RPL26P20, ENSG00000276064, HMGN3, LCA5, AL391840.3, RPL35AP18, AL359715.1, ENSG00000279022, AL360157.1, UBE3D, LOC100421093, RPL7P27, HTR1E,
MTHFD2P2, ENSG00000217776, ENSG00000215477, ENSG00000218313, ENSG00000216324, RNU6-444P, ENSG00000220131, UBE2J1, ENSG00000260271, TYMSP1, ENSG00000283010, ENSG00000289501, SIM1, ENSG00000200198, CRYBG1, AL356859.1, RPL21P65, LINC02532, ENSG00000224987, MTHFD2P3, SNORA73, OSTM1-AS1, ENSG00000287044, ENSG00000219700, ENSG00000287268,
DDO, RPS19P5, LOC105377940, SLC16A10, ENSG00000220506, Z97989.1, ENSG00000289925, ENSG00000289198, LINC02880, ENSG00000216723, ENSG00000186743, AL050331.2, TRAPPC3L, CALHM5, CALHM4, KPNA5, SLC35F1, LOC107986524, ASF1A, ENSG00000220139, ENSG00000216316, AL357513.1, HMGB3P18, HINT3, CENPW,
C6orf58, PTPRK, ENSG00000226149, ENSG00000219302, AL583803.1, MIR548H5, EEF1A1P36, TAAR5, TAAR1, VNN3P, EYA4, ENSG00000216753, ENSG00000220378, COX5BP2, PDE7B, ENSG00000216519, AL023284.4, RPL35AP3, LINC02539, ENSG00000218499, ENSG00000274594, ENSG00000272446, ENSG00000286452, HYMAI, LUADT1,
ENSG00000215223, AL031056.2, FABP12P1, SUMO4, AL078581.4, LOC124901526, RAET1G, RAET1L, AL450344.2, ENSG00000213087, RNY4P20, RNU6-813P, ENSG00000217372, ENSG00000220745, RGS17, RPL27AP6, AL357075.3, RPL31P29, MIR1273C, NOX3, MIR1202, ENSG00000287092, ENSG00000289830, ENSG00000288910, AL391863.2,
AL360169.2, TULP4, RN7SL173P, SLC22A3, AL031121.3, QKI, AL133538.1, RNU6-730P, AL627443.3, LOC101929297, RPS6KA2-IT1, AL121935.1, AL121935.2, ENSG00000146521, AL009178.3, FRMD1, LOC101929460, ENSG00000223485, THBS2, AL049612.1, FAM157D, AC093627.1, AC093627.7, AC188617.2, AC073957.1,
LOC105375303, ELFN1, AC104129.1, ENSG00000271163, CHST12, PFDN4P1, CARD11-AS1, RN7SKP130, AC073316.1, RADIL, RBAKDN, OR10AH1P, SLC29A4, RNF216-IT1, AC073343.2, CCNB2P1, ENSG00000233108, AC007128.2, AC004160.1, SCIN, LOC107986768, SOSTDC1, LOC317727, BRWD1P3, LINC02889,
AC006482.1, TMEM196, SP8, RN7SL542P, CDCA7L, MTCYBP42, SNORD65C, RNU7-143P, ENSG00000227436, STK31, ENSG00000290106, LINC02860, ENSG00000277966, ENSG00000278592, AC004080.17, EVX1, EVX1-AS, ENSG00000224322, ENSG00000286478, ENSG00000235669, WIPF3, AC007036.2, TRPC6P10, AC005154.3, ENSG00000250424,
GHRHR, ENSG00000226468, RNA5SP229, LOC100421336, BMPER, LINC03013, MARK2P7, AOAH-IT1, AC007349.4, RNU6-565P, TRGJP2, TRGJP1, TRGV10, ENSG00000289366, TRGV8, TRGV5P, RN7SL496P, ENSG00000273444, ENSG00000289403, AC010132.4, AC005537.1, ENSG00000228903, MIR4649, CAMK2B, ENSG00000279853,
NACAD, AC073325.1, AC023669.1, LINC03210, ENSG00000242948, SRSF8CP, VWC2, GNL2P1, AC124014.1, COBL, LOC124900240, LANCL2, ENSG00000223475, FKBP9P1, ENSG00000223559, ENSG00000227397, LINC02848, AC092634.4, ENSG00000287699, ENSG00000277544, RSL24D1P3, MIR4650-1, LOC100967223, TBL2, STX1A,
TMEM270, GTF2IRD1, ENSG00000279005, GTF2IRD2, CASTOR2, UPK3B, DTX2P1-UPK3BP1-PMS2P11, CCDC146, ENSG00000214439, ENSG00000291121, ENSG00000232756, RNU6-849P, CD36, ENSG00000224134, ENSG00000213530, LINC00972, GRM3, SLC66A2P1, AC002069.2, PTP4A1P3, AC079760.1, ENSG00000278819, AC000065.2, AC000065.1, SAMD9L,
CALCR, ENSG00000278388, COL1A2, ATP5PBP2, PON3, ENSG00000290101, PDK4, ENSG00000279067, MIR591, RNU6-532P, MARK2P10, ENSG00000284627, AC073842.1, PILRA, SPACDR, TFR2, EPO, MIR6875, RN7SL549P, MUC3A, AC254629.1, MUC12, DGAT2L7P, RPSAP46, ENSG00000232445,
MYL10, AC005086.2, AC073517.1, POLR2J2, POLR2J2-UPK3BL1, ENSG00000233297, SLC26A5, SLC26A5-AS1, RPL36P12, ENSG00000244490, EFCAB10, CCDC71L, LINC02577, ENSG00000233705, AC005046.1, LOC124901861, LOC100419644, ENSG00000278424, LSMEM1, FOXP2, AC092590.1, LOC102724434, ENSG00000243243, CAV1, ST7-AS2,
ENSG00000275054, WNT2, ASZ1, CFTR-AS2, RNA5SP241, ENSG00000289578, ENSG00000225795, ASB15-AS1, ENSG00000279419, ENSG00000186676, ENSG00000240579, ENSG00000242588, ENSG00000280828, ENSG00000241573, UBE2H, ENSG00000244036, CPA5, ENSG00000274500, MIR29B1, MIR29A, RPS14P10, LOC101928782, AC083862.2, ENSG00000271414, RPL15P11,
RNU6-223P, LOC124900243, RPS17P12, RPS3AP28, SVOPL, FMC1, FMC1-LUC7L2, ENSG00000241661, NDUFB10P2, OR9A4, CLEC5A, ENSG00000290605, ENSG00000242736, TRBV2, TRBV4-2, TRBV7-3, TRBV12-1, TRBV11-2, TRBV6-5, TRBV5-4, TRBV5-7, TRBV11-3, TRBV12-3, TRBV15, TRBV20-1,
TRBV23-1, TRBV25-1, TRBV28, PRSS2, TRBJ2-1, TRBJ2-2, TRBD2, TRPV6, KEL, ENSG00000279223, ENSG00000176510, ENSG00000183122, RNU6ATAC40P, ENSG00000214035, ENSG00000232391, LOC105375556, RNU7-20P, LOC155060, ENSG00000288997, LINC00996, GIMAP7, ENSG00000213205, TRPC6P3, EIF2AP3, TMEM176A,
TMEM176B, CRYGN, RN7SL76P, ENSG00000240132, GALNT11, ENSG00000278998, AC008060.4, AC009403.3, SHH, LOC389602, ENSG00000289418, ENSG00000224324, FAM87A, AC026950.2, AC019257.9, ENSG00000254244, ENSG00000278256, MIR4659A, MIR4659B, DEFB1, ENSG00000233531, ENSG00000284614, FAM86B3P, PRAG1, LINC02950,
ENSG00000254367, ENSG00000254091, LINC03022, PRSS52P, PRSS51, MIR1322, AF131215.4, RPL17P29, FAM167A, ENSG00000269954, ENSG00000227203, ENSG00000255144, FAM86B2, C8orf48, SGCZ, CCT3P1, MICU3, ENSG00000289225, ENSG00000279271, ENSG00000280453, PDGFRL, ENSG00000254054, AC124242.3, AC025062.3, LOC100128993,
CSGALNACT1-AS1, LPL, LOC105379311, SLC18A1, LINC03023, REEP4, AC037459.3, AC105046.1, PEBP4, RN7SL303P, R3HCC1, ENSG00000253535, AC107373.3, AC091185.1, ADRA1A, SCARA5, AC025871.2, FZD3, ENSG00000259196, AC108449.3, ENSG00000253182, LINC00589, LINC02099, AC026979.3, AC102945.1,
NRG1, AC137579.1, ENSG00000233170, ENSG00000285880, AC087362.2, AC087623.3, ENSG00000289104, AC067817.2, ADAM32, ADAM3A, ENSG00000254067, IDO2, ZMAT4, AC104393.1, NKX6-3, LOC124900271, ENSG00000271938, DKK4, CHRNB3, AC103843.1, POTEA, ENSG00000253198, ENSG00000286554, ATP6V1G1P2, ENSG00000253330,
AC024451.4, LOC100420532, RNU6-295P, ENSG00000224594, ENSG00000233858, CLXN, PPDPFL, ENSG00000254268, ENSG00000253380, AC090539.1, LOC100422267, ENSG00000253924, AC113194.1, AC100821.2, ENSG00000270980, SOX17, AC022679.2, LINC01606, ENSG00000287301, AC104051.1, RNU4-50P, RN7SKP97, AC091173.1, ENSG00000254119, AC120042.2,
MIR124-2, COXFA4P4, LOC105375878, LINC01299, DNAJC5B, ENSG00000253623, MCMDC2, SLCO5A1, SLCO5A1-AS1, ENSG00000247570, RNU1-101P, TRPA1, KCNB2, SBSPON, AC111149.1, STAU2-AS1, RPS3AP32, RNU6-1197P, MIR2052, AC100782.1, AC013509.1, AC062004.1, PKIA-AS1, ENSG00000253919, STMN2,
ENSG00000276418, AC009686.1, RN7SL41P, MIR5708, RPS5P5, RPSAP47, AC012533.1, AC018616.1, ENSG00000254151, AC037450.1, ENSG00000275103, ENSG00000253394, NECAB1, C8orf88, ENSG00000253525, SLC26A7, RUNX1T1, LOC101926956, GEM, RNU6-1172P, RPS2P33, ENSG00000253639, RNU6-914P, KCNS2, ENSG00000254112,
RPL19P14, ENSG00000253415, AC016877.3, RGS22, MIR4471, AP003472.2, AC027373.1, SUMO2P19, MTCO2P4, AC025370.1, ENSG00000279138, LRP12, ENSG00000253997, LINC03084, ZFPM2, ENSG00000253228, ENSG00000254124, LOC105375709, CSMD3, ENSG00000225885, ENSG00000254247, COLEC10, AC091563.1, HAS2-AS1, LOC124902081,
LOC124902013, MIR4663, ZHX1-C8orf76, AC090193.1, KLHL38, ANXA13, AC090753.1, ENSG00000250727, RNU6-442P, ENSG00000253543, AC104370.1, LOC105375754, RNVU1-32, MIR1208, AC011257.1, ENSG00000243402, LOC105375759, HHLA1, AF228727.1, RPL32P20, ENSG00000283176, ENSG00000289906, MTCO1P49, LOC101927798, AC103764.1,
RNU6-144P, AC046195.2, PEG13, ENSG00000289263, ENSG00000253605, AC104417.2, ADGRB1, ENSG00000283686, GML, AC083841.3, ENSG00000253421, ENSG00000250115, AC067930.1, NRBP2, MIR661, GRINA, ENSG00000204791, MIR6846, MIR6847, MIR7112, AC233992.1, SCRT1, AC084125.1, KIFC2, FOXH1,
GPT, LRRC24, DDX11L5, PGM5P3-AS1, ENSG00000284986, DOCK8-AS1, AL161725.2, KANK1-AS1, DMRT1, DMRT3, H3P29, AL358976.2, RNU2-25P, KCNV2, ENSG00000290482, ECM1P1, MIR101-2, AL158147.1, MTND5P14, MTND4P14, AL513412.1, AL135923.1, TYRP1, ENSG00000214121, AL360089.1,
ENSG00000288876, CLCN3P1, SAMM50P1, PLIN2, ENSG00000225027, AL353732.1, ENSG00000235108, CDKN2B, RNA5SP280, RPL36AP34, REXO6P, IFNK, MIR873, LINGO2, ENSG00000239792, ENSG00000225347, ACO1, DFFBP1, TMEM215, TRBV21OR9-2, TRBV25OR9-2, PTENP1, PTENP1-AS, SNORD121B, ENHO,
AL355377.4, CD72, SPAAR, OR2S2, ENSG00000290538, ENSG00000213866, ENSG00000250850, RNU6-677P, ENSG00000237557, LOC124902157, LOC105376060, PTGER4P2-CDK2AP2P2, LOC107984035, CNTNAP3C, ZNF658, PGM5, PGM5-AS1, ENSG00000229814, C9orf57, ENSG00000286823, ENSG00000270954, ENSG00000278040, GNA14-AS1, RNU6-1303P, ENSG00000233457,
LNCARSR, ENSG00000237072, RPS6P12, AL353743.2, KIF27P2, ENSG00000213711, LINC02834, LOC105376127, AL353752.2, ENSG00000219928, ENSG00000238110, RPS10P3, AL390791.1, PCNPP2, AL772202.1, SHC3, BX470209.2, AUH, ENSG00000233081, HSPE1P22, ENSG00000225511, ENSG00000290644, BEND3P2, SNORA84, MIR3651,
ASPN, MIR4670, ENSG00000204352, ENSG00000290685, MIR548AU, MIR4291, BARX1, BARX1-DT, AL360020.1, ENSG00000286850, PCAT7, AL807757.1, AL807757.2, LOC158434, ENSG00000159712, ENSG00000235494, AL445531.1, PTCSC2, AL354726.1, GABBR2, RNA5SP290, RN7SL794P, SEC61B, ALG2, LOC124902232,
MSANTD3-TMEFF1, ALDOB, ENSG00000270982, MTND3P4, ENSG00000235901, LOC100421294, LOC100128906, ENSG00000228948, LOC100288416, ACTL7A, HSDL2, SLC46A2, FAM225B, FAM225A, ENSG00000282897, AL162727.1, ZNF618, ORM1, TNFSF15, RN7SKP128, CUTALP, LHX6, OR1N2, OR1K1, RC3H2,
MIR600, LHX2, AC006450.2, ENSG00000231744, MIR181B2, ENSG00000235332, ENSG00000214593, ENSG00000287782, MVB12B, ANGPTL2, ST6GALNAC6-1, ENSG00000234771, ENSG00000226355, ENSG00000288924, NCS1, ENSG00000288841, AL358781.1, ADAMTS13, ADAMTSL2, DBH, AL669970.3, PAEP, LINC01502, LINC01451, MIR126,
MIR6722, ENSG00000204003, LCN15, MIR4292, AJM1, AL807752.5, PTGDS, ENSG00000284341, CLIC3, ENSG00000236394, DPP7, ENSG00000261793, SLC34A3, MIR7114, NSMF, ENSG00000233998, MT-ND3, MT-ND4, MT-CO3, MT-TG, MT-TR, MT-ND4L, MT-ND6, MT-CYB, MT-TE,
LINC00685, AL672277.1, ENSG00000169093, LINC00102, XG, ARSL, ARSF, ANOS1, FAM9B, ENSG00000282306, ENSG00000282501, ENSG00000225076, ENSG00000291314, RNU6-800P, MIR548AX, GOT2P7, FRMPD4, ENSG00000288817, ENSG00000289959, LINC02154, GPM6B, GRPR, RAI2, ENSG00000236187, ENSG00000275800,
MAP3K15, EIF1AX-AS1, PHEX, ENSG00000224204, PRDX4, LOC124900492, SUPT20HL2, ENSG00000233403, RNU1-142P, MAGEB1, MIR548F5, ENSG00000235510, FTH1P29, XK, SYTL5, TSPAN7, LINC03053, LINC03099, ENSG00000189145, NYX, ENSG00000225238, GPR82, ENSG00000287223, NDP, AC136489.1,
LINC01204, ZNF630, AC244636.3, VN1R110P, ENSG00000279155, SYP, PPP1R3F, ENSG00000286181, ENSG00000290184, MIR532, MIR188, MIR502, AL158055.1, AC233976.1, CENPVL3, MIR6894, MPV17L2P1, VTRNA3-1P, ENSG00000288739, ARHGEF9, LOC128031833, AL356317.2, ENSG00000228158, LOC100288853, BMI1P1,
STARD8, EDA, GDPD2, ITGB1BP2, INGX, GCNA, NAP1L2, ENSG00000277577, ENSG00000291306, SLC16A2, RNU6-330P, MAGT1, CYSLTR1, UBE2V1P7, P2RY10BP, ENSG00000225025, TENT5D, CHMP1B2P, RNU6-995P, POU3F4, ENSG00000279437, RPS6KA6, ZNF711, SATL1, DRP2,
RNU6-934P, ARMCX4, ARMCX6, ARMCX3, ENSG00000228275, BEX5, GPRASP3, RAB40AL, BEX1, NXF3, TCEAL7, Z69733.1, RAB9B, ESX1, NRK, TBC1D8B, FRMPD3, ENSG00000227610, ENSG00000289923, ENSG00000225728, COL4A6, GUCY2F, ENSG00000289870, MIR3978, CHRDL1,
SERTM2, ENSG00000271400, ENSG00000220541, KLHL13, RPL12P43, MIR766, ENSG00000237025, SH2D1A, TENM1, ENSG00000232599, DCAF12L1, ELF4, ENSG00000274775, ENSG00000290740, ENSG00000241418, ENSG00000228089, HS6ST2-AS1, TFDP3, MIR106AHG, CCDC160, ENSG00000223749, LINC02243, SMIM10L2B, ENSG00000274024, ENSG00000290806,
SMIM10L2A, SAGE1, ENSG00000225400, AL683813.1, RBMX, ENSG00000252719, LINC00632, AFF2, IDS, ENSG00000176289, AC244197.2, DUTP4, NOL11P1, MIR2114, HMGB3, RNA5SP525, KC877982.1, GABRA3, GABRQ, PLXNB3, PDZD4, AC245140.3, EMD, ATP6AP1, ATP6AP1-DT,
GDI1, ENSG00000232155, IKBKGP1, ENSG00000226141, F8, ENSG00000224978, AMELY, GYG2P1, ENSG00000235857
